# [3H]IPEROXO

Organism: Homo sapiens
Source: DGIdb

Targets (5):
- CHRM1 (cholinergic receptor muscarinic 1): agonist; GuideToPharmacology
- CHRM4 (cholinergic receptor muscarinic 4): agonist; GuideToPharmacology
- CHRM5 (cholinergic receptor muscarinic 5): agonist; GuideToPharmacology
- CHRM3 (cholinergic receptor muscarinic 3): agonist; GuideToPharmacology
- CHRM2 (cholinergic receptor muscarinic 2): agonist; GuideToPharmacology
